Mesenchymal cell, Epithelium, Breast Cancer
Mus musculus, CellMarker 2.0

Cell Ontology: CL:0008019
Papers: Her2 promotes early dissemination of breast cancer by suppressing the p38 pathway through Skp2-mediated proteasomal degradation of Tpl2. Oncogene 2020 (PMID 32989258)
Tissue: Epithelium
Condition: Breast Cancer

Marker genes (1):
- Vimentin: experiment (PMID 32989258)
